Dactylomys dactylinus: curated Gene Ontology annotations
Source: UniProt-GOA
Evidence codes: ISS sequence or structural similarity

mitochondrial inner membrane (cellular component, GO:0005743)
- MT-CYB (Cytochrome b): located in, ISS
